Compound: PHENDIMETRAZINE
Species: Homo sapiens
Database: Probes & Drugs

Targets (5):
- ADRA1A (adrenoceptor alpha 1A): agonist
- ADRA1B (adrenoceptor alpha 1B): agonist
- HTR1A (5-hydroxytryptamine receptor 1A): biochemical pActivity 4.9
- SLC6A2 (solute carrier family 6 member 2): negative modulator
- SLC6A3 (solute carrier family 6 member 3): inhibitor; drug target
